Organism: Homo sapiens
Source: ChEA3 tissue library, cervix
Content: genes co-expressed with the factor in samples of this tissue

Co-expressed genes (300):
NMNAT1, CTD-2521M24.4, CAPS, PLBD1, BAZ2B, ZNF793, FBXO27, SENP7, ZNF662, GEMIN6, ZNF329, SIGLEC10, ZNF383, ZNF490, SPN, ANXA4, SCLT1, MRPS18C, ZNF713, SCAPER, ZNF470, ANKRD44, ZNF273, USP8, HAMP,
TRIM13, CENPC, ATAD3C, CYP4F8, ZNF91, DDX25, GIMAP1, ALPK1, Z97634.3, MYO9A, CD84, LILRB1, BTNL9, ESCO1, ZNF790, AFF3, LILRA6, RASSF2, TTC7B, LPAR6, ACSL6, TNF, MAP3K13, ZNF382, ZNF665,
MYO1F, ZNF430, TSPAN10, REXO1L1P, CYLD, FGD4, TMEM35B, CASS4, SP140, TRIM22, GPR65, RASGRP3, P2RX4, CDKAL1, APOBEC3G, IRAG2, AC092155.1, CR1, SLC30A4, CNOT4, HSD17B11, ATP5F1EP2, CH17-60O17.11, IGHVII-44-2D, NHSL2,
USHBP1, LILRB2, ZNF583, CATSPERB, LRRC69, TMSB4XP4, FRRS1L, GTF2IRD2, CD48, GPN2, MYO15A, DUSP19, SNX20, CADM1, TMEM130, MX2, ZNF835, CEP85L, SIGLEC15, DISP2, XCL2, ZNF527, C2orf81, MR1, ARID4A,
ZNF554, TNFSF13B, SGK3, FGF23, RAB21, MRPS33, FGGY, LST1, AL353898.1, CYP1A2, GMFG, PILRA, FCGR2B, EAF2, SAG, GRM3, PKD2L2, APBB1IP, XPNPEP3, ELMO1, LILRA3, CLEC7A, PLAC8, MDH1B, CCL3,
LYST, SLC7A7, PPM1K, ZNF566, ENTPD1, PIK3AP1, ITK, SIRPB2, RP11-586D19.1, AC073055.2, PABPC3, PECAM1, ZEB2, LAP3, RP11-1046B16.1, CHURC1, ZNF708, RP11-745O10.4, BMPR1B, GCA, MAFF, FGL2, CPPED1, AC005480.1, ZNF302,
CXCL14, FCER1A, CLECL1, AMZ2P1, ZNF529, ZNG1B, IAH1, CASP1, GLB1L3, TBXAS1, ZNF774, ARHGAP25, SINHCAFP3, ZNF345, SVOP, CCDC30, ZNF277, AK9, CKLF-CMTM1, GRK3, FAM161B, LYPLAL1, MNDA, SLC2A5, ZNF788P,
FAM204A, GIMAP4, RASGEF1B, AIF1, ZNF969P, CTSS, DOCK8, MYLIP, TYROBP, WDR31, LYPD5, TANK, CIRSR, LCP1, MKNK1, ZPR1, ZNF267, KCNJ2, MANSC1, RNASE2, FCN1, PIK3C3, CSF3R, HCLS1, RP11-231P20.2,
CCDC90B, NKG7, RP11-364B6.2, RRN3P1, FCGR3A, SCIMP, ITIH5, SPATA6L, GRM6, ST8SIA4, KMT2E, UNC13C, NTRK3, LILRA1, SLC30A2, PDCD6IPP2, LYZ, NPFFR1, FPR1, ARHGEF6, C2orf92, PTPRC, DIPK2B, PLEKHO1, POLK,
USP15, CFAP221, CATIP, EVI2A, CTD-2192J16.15, ZNG1E, TPMT, RNASE6, FYB1, NAIP, TATDN3, PABIR3, CRYZL1, PTPN22, PRAM1, MS4A4A, NEDD4L, LCMT2, ARHGAP15, RNF130, MS4A6A, CHST5, IGSF6, TRIM34, DISC1,
FCRL2, IGHVII-30-43, LY96, ZNF90, YPEL5, A1BG, CH17-8C20.5, CORO1A, SYNE4, CCNH, CCDC186, GPR18, HCK, P2RY13, OTUD1, CLEC2B, GPCPD1, KIF6, POU5F1, CYB5A, MED4, IRF8, MAN1C1, SLC9A4, AC016708.2,
PLEK, BCL2L15, NEUROD2, ERCC4, MPEG1, CFAP92, EVI2B, CD52, CLEC4A, GBP2, ADAM28, DNAH10OS, ZNF429, TPTE2P2, ANKRD12, BST1, CCL5, TMBIM4, LRRC56, CTB-63M22.1, SHOC2, ARAP2, RALYL, FBXO6, UTY

Transcription factor: ZNF766 (zinc finger protein 766)
